# positive regulation of protein localization to kinetochore

Organism: Candidozyma auris
Source: Gene Ontology annotations
Aspect: biological process
Evidence codes: IEA electronic annotation

Any process that activates or increases the frequency, rate or extent of protein localization to kinetochore.

Genes annotated directly (1):
- B9J08_003732: acts upstream of or within, IEA

Identifier: GO:1905342
Synonyms: positive regulation of protein localisation to kinetochore; up regulation of protein localisation to kinetochore; up regulation of protein localization to kinetochore; up-regulation of protein localisation to kinetochore; up-regulation of protein localization to kinetochore; upregulation of protein localisation to kinetochore
Parent terms: is a positive regulation of protein localization; is a regulation of protein localization to kinetochore
Regulates: positively regulates protein localization to kinetochore
